Pathway: Hydrochlorothiazide Action Pathway
Species: Mus musculus
Database: SMPDB, Enrichment Map gene sets
Identifier: SMP0000100
Note: members projected from human orthologs

Genes (27):
Clcnkb, Slc12a3, Slc7a6, Slc12a6, Scnn1g, Slc3a2, Atp1b2, Slc7a7, Slc1a1, Slc7a9, Slc14a2, Slc38a4, Atp1a1, Atp1a3, Slc7a5, Scnn1b, Atp1b1, Atp1b3, Slc7a8, Slc22a6, Atp1a2, Slc6a20a, Slc3a1, Scnn1a, Nr3c2,
Slc22a2, Slc12a1
